# prima-1

Organism: Homo sapiens
Source: DSigDB
Evidence: PubChem bioassay activity

Targets (3):
- CYP2C9 (cytochrome P450 family 2 subfamily C member 9): Potency 0.0631 uM
- CYP2C19 (cytochrome P450 family 2 subfamily C member 19): Potency 0.631 uM
- TDP1 (tyrosyl-DNA phosphodiesterase 1): Potency 2.6609 uM; Potency 4.6109 uM; Potency 5.9569 uM
